Organism: Homo sapiens
Source: ChEA3 tissue library, endocrine glands
Content: genes co-expressed with the factor in samples of this tissue

Co-expressed genes (300):
NYX PAX2 KRT81 WNT10B SLC7A5 ZIC2 LY6K ACTL8 NKX2-5 RHBDL3 BTBD16 IRAK1 TAS2R2 BCO1 B4GALNT1 GBX2 MKI67 HNF1B CTB-60B18.15 RP11-381E24.1 RP11-564D11.3 TFDP1 CNN2P1 SNX18P7 NCAPD2
SKA3 PKN3 GPR45 MGAT5B MCM4 GNRHR2P1 NOLC1 SLC17A3 ELFN2 FOXM1 SAPCD2 LMNB2 NCEH1 FOSL1 COTL1 CEP55 TCF19 ZWINT MYBL2 WWTR1 TACC3 S1PR5 SERTAD4 GALNT14 GOLGA8UP
NCAPH TM4SF18 ANLN SHCBP1 TYMS ADAMTS3 KIF11 DHFRP1 PSMD2 AC013444.1 PLEC KIF18B ARHGAP11A PTDSS1 TFAP2A PHF19 CGB8 POP1 RP11-125H8.1 ALPK2 RP11-1166P10.1 NUCLEOLIN PAICS WNT7B RAD54B
CCT3 RP11-989E6.13 TUBA1C TM4SF19-DYNLT2B LRRN4 BOP1 RP11-356M20.1 CCNA2 SMC4 RP5-903E17.2 MCM6 MYH16 SACK1D TPX2 HSP90AA1 LBR DHFR LFNG ALX4 CSE1L RRAS2 TIMELESS PLK1 OR1F1 APOBEC3B
CES1P2 TUBB RRS1 NUP188 GUCA1C SLCO1B1 KPNB1 AC125634.1 ECT2 KIFC1 CDCA8 LL0XNC01-240C2.1 TMPO RAD21 ENO1 AC005077.14 H2AC3P NECTIN1 PARP1P1 PABPC1 UHRF1 JPT2 TOR4A METAP1 RP11-40F6.1
ANKRD33B ERCC2 WDR5 DHX9 HDGF CNIH2 CIMIP2C RP11-573D15.1 RPS2P5 CARM1 ESPL1 RACGAP1 CDCA7 RP13-644M16.5 PKM HGH1 TRNP1 TRPV4 FEN1 NPM1 RP11-49I11.3 HAVCR1 CAD INCENP MSANTD3
ABCA12 POLR3G KIF4A FANCI OR2AG2 TAF5L RP13-685P2.7 CALB2 KRT85 PSRC1 MTDH EPRS1 SLC7A1 PSMD3 HSPA8 RP11-318K12.1 HSP90AB1 UBASH3B MTFR2 AC005363.9 UCK2 MPZL1 NCAPG CHRAC1 VARS1
FLNA CATSPERQ BNIP3P11 NIBAN1 EIF3B AC114776.1 FOXF2 KRT87P HJURP ANP32B AC007325.3 AC023491.1 B3GALT5 DDX21 CHD1L MCIDAS CYP2J2 HKDC1 KIF23 C12orf75 ROPN1L DNMT1 TUBBP8 KIF20A ARMC1
SMC1A ACTR2 RP11-603B24.2 RP11-411B10.8 TUBB4B RPSAP70 KHSRP FIGNL1 MCM3 CDCA5 LMNB1 GEMIN8P4 CPNE7 TOP2A CACYBP RP11-49I11.2 IPO4 LRRC20 INTS8 GAS2L1 LOXL2 C11orf16 WNT5B DSCC1 RP11-101E3.5
RP13-1032I1.10 CCT6A SMC3 FAM209B CSPG5 FJX1 DARS2 KIF14 UGT2B7 EIF5A CBX2 KRT80 ARHGAP23P1 NBN RP11-815J4.7 RP11-545J16.1 IGSF23 RP11-697E2.6 RP11-805F19.4 TMED10P1 CH17-296N19.1 HNRNPF AURKA TSPY5P MCM2
ERLIN1 DNAAF5 FAM81A TLL2 PLK2 OR1F2P PRR11 SLC67A1-AS S100A16 AC004069.1 F12 IFIT1P1 CIZ1 AC108463.2 EHD1 PRKDC BTG4 RP1-13D10.2 LZTS1 REXO4 SH3KBP1 KCNMA1 XRCC6 RP11-424C20.2 RGS20
CENPF SETP14 TGS1 PA2G4 TCOF1 AIDA C18orf54 RRM2 GINS1 ARL4C EIF4G1 TEDC2 ARSL IKBIP MYBL1 TERF1 ADISSP RP11-125O5.2 MCMBP RP11-216L13.21 TOMM40 GGH SLC35F3 MRPL15 TNFRSF11A

Transcription factor: ZNF488 (zinc finger protein 488)
